Organism: Danio rerio
Source: Alliance of Genome Resources curated wild-type expression
Aspect: zebrafish anatomy

Genes expressed here (43):
- ptf1a (pancreas associated transcription factor 1a): (Pharyngula:Prim-15, RNA in situ) PMID:31697936
- foxa2 (forkhead box A2): (Pharyngula:Prim-5, RNA in situ) PMID:11731484; (Pharyngula:Prim-15, RNA in situ) PMID:12618131
- s100a10a (S100 calcium binding protein A10a): (Pharyngula:Prim-25, RNA in situ); (Pharyngula:Prim-15, RNA in situ)
- sb:cb1058 (sb:cb1058): (Pharyngula:Prim-15, RNA in situ); (Pharyngula:Prim-25, RNA in situ)
- cyp2p9 (cytochrome P450, family 2, subfamily P, polypeptide 9): (Pharyngula:Prim-15, RNA in situ); (Pharyngula:Prim-25, RNA in situ)
- hnf4a (hepatocyte nuclear factor 4, alpha): (Pharyngula:Prim-25, RNA in situ); (Pharyngula:Prim-15, RNA in situ)
- uqcc2 (ubiquinol-cytochrome c reductase complex assembly factor 2): (Pharyngula:Prim-15, RNA in situ); (Pharyngula:Prim-25, RNA in situ)
- pacsin3 (protein kinase C and casein kinase substrate in neurons 3): (Pharyngula:Prim-15, RNA in situ); (Pharyngula:Prim-25, RNA in situ)
- hnf1ba (HNF1 homeobox Ba): (Pharyngula:Prim-5, RNA in situ) PMID:23720049; (Pharyngula:Prim-25, RNA in situ) PMID:11731484
- gstt1a (glutathione S-transferase theta 1a): (Pharyngula:Prim-25, RNA in situ); (Pharyngula:Prim-15, RNA in situ)
- sfrp5 (secreted frizzled-related protein 5): (Pharyngula:Prim-25, RNA in situ); (Pharyngula:Prim-15, RNA in situ)
- creld2 (CRELD disulfide isomerase 2): (Pharyngula:Prim-25, RNA in situ); (Pharyngula:Prim-15, RNA in situ)
- ndufb11 (NADH:ubiquinone oxidoreductase subunit B11): (Pharyngula:Prim-15, RNA in situ); (Pharyngula:Prim-25, RNA in situ)
- prox1a (prospero homeobox 1a): (Pharyngula:Prim-5, RNA in situ) PMID:23720049
- cdx1b (caudal type homeobox 1 b): (Pharyngula:Prim-5, RNA in situ) PMID:30428031; (Pharyngula:Prim-25, RNA in situ) PMID:26022495
- pole2 (polymerase (DNA directed), epsilon 2): (Pharyngula:Prim-25, RNA in situ); (Pharyngula:Prim-15, RNA in situ)
- vdrb (vitamin D receptor b): (Pharyngula:Prim-15, RNA in situ); (Pharyngula:Prim-25, RNA in situ)
- cldn3d (claudin 3d): (Pharyngula:Prim-15, RNA in situ); (Pharyngula:Prim-25, RNA in situ)
- vmp1 (vacuole membrane protein 1): (Pharyngula:Prim-25, RNA in situ); (Pharyngula:Prim-15, RNA in situ)
- fgf24 (fibroblast growth factor 24): (Pharyngula:Prim-15, RNA in situ); (Pharyngula:Prim-25, RNA in situ)
- fmo5 (flavin containing dimethylaniline monoxygenase 5): (Pharyngula:Prim-15, RNA in situ); (Pharyngula:Prim-25, RNA in situ)
- fat1a (FAT atypical cadherin 1a): (Pharyngula:Prim-15, RNA in situ) PMID:15749076
- gata6 (GATA binding protein 6): (Pharyngula:Prim-15, RNA in situ) PMID:12618131
- gsta.1 (glutathione S-transferase, alpha tandem duplicate 1): (Pharyngula:Prim-25, RNA in situ); (Pharyngula:Prim-15, RNA in situ)
- ptch2 (patched 2): (Pharyngula:Prim-25, RNA in situ) PMID:26354419
- bmp5 (bone morphogenetic protein 5): (Pharyngula:Prim-25, immunohistochemistry) PMID:39297504
- aldob (aldolase, fructose-bisphosphate B): (Pharyngula:Prim-25, RNA in situ); (Pharyngula:Prim-15, RNA in situ)
- rrp12 (ribosomal RNA processing 12 homolog): (Pharyngula:Prim-25, RNA in situ); (Pharyngula:Prim-15, RNA in situ)
- met (MET proto-oncogene, receptor tyrosine kinase): (Pharyngula:Prim-15, RNA in situ) PMID:23935514
- epha4b (eph receptor A4b): (Pharyngula:Prim-25, RNA in situ) PMID:10357891
- stk38l (serine/threonine kinase 38 like): (Pharyngula:Prim-15, RNA in situ); (Pharyngula:Prim-25, RNA in situ)
- nipsnap3a (nipsnap homolog 3A (C. elegans)): (Pharyngula:Prim-25, RNA in situ); (Pharyngula:Prim-15, RNA in situ)
- bambia (BMP and activin membrane bound inhibitor a): (Pharyngula:Prim-15, RNA in situ); (Pharyngula:Prim-25, RNA in situ)
- smtnl2 (smoothelin like 2): (Pharyngula:Prim-25, RNA in situ); (Pharyngula:Prim-15, RNA in situ)
- zgc:64106 (zgc:64106): (Pharyngula:Prim-15, RNA in situ); (Pharyngula:Prim-25, RNA in situ)
- odad2 (outer dynein arm docking complex subunit 2): (Pharyngula:Prim-25, RNA in situ); (Pharyngula:Prim-15, RNA in situ)
- fbl (fibrillarin rRNA 2'-O-methyltransferase): (Pharyngula:Prim-25, RNA in situ); (Pharyngula:Prim-15, RNA in situ)
- cebpa (CCAAT enhancer binding protein alpha): (Pharyngula:Prim-15, RNA in situ); (Pharyngula:Prim-25, RNA in situ)
- foxa3 (forkhead box A3): (Pharyngula:Prim-15, RNA in situ) PMID:23757411
- shha (sonic hedgehog signaling molecule a): (Pharyngula:Prim-15, RNA in situ) PMID:11731484
- alcama (activated leukocyte cell adhesion molecule a): (Pharyngula:Prim-25, immunohistochemistry) PMID:10357891
- crabp2a (cellular retinoic acid binding protein 2, a): (Pharyngula:Prim-25, RNA in situ) PMID:15661643
- ap1m2 (adaptor related protein complex 1 subunit mu 2): (Pharyngula:Prim-15, RNA in situ) PMID:20652956; (Pharyngula:Prim-5, RNA in situ) PMID:24123392

Structure: intestinal bulb primordium
Portion of the intestinal rod that loops to left between 26-30hpf and gives rise to the intestinal bulb and liver and anterior pancreatic primordium.  The endoderm at this stage is a compact mass of cells with little to no polarization.
Identifier: ZFA:0005738
Parent terms: is a anatomical entity; is a portion of tissue
